# triose-phosphate isomerase activity

Organism: Sus scrofa
Source: Gene Ontology annotations
Aspect: molecular function
Evidence codes: IBA biological aspect of ancestor; IEA electronic annotation; ISS sequence or structural similarity

Catalysis of the reaction: D-glyceraldehyde 3-phosphate = dihydroxyacetone phosphate.

Genes annotated directly (1):
- TPI1 (triosephosphate isomerase 1): enables, IEA; IBA; ISS

Identifier: GO:0004807
Parent terms: is a intramolecular oxidoreductase activity, interconverting aldoses and ketoses
